Organism: Caenorhabditis elegans
Source: WormEnrichr library Phenotypes WormBase 2018
Set type: genes associated with a phenotype

Genes (28):
- air-1 (Aurora kinase)
- csn-6 (COP9 signalosome complex subunit 6)
- evl-20 (ADP-ribosylation factor-like protein 2)
- goa-1 (Guanine nucleotide-binding protein G(o) subunit alpha)
- gpa-16 (Guanine nucleotide-binding protein alpha-16 subunit)
- gpb-1 (Guanine nucleotide-binding protein subunit beta-1;WD_REPEATS_REGION domain-containing protein)
- gsa-1 (Guanine nucleotide-binding protein G(s) subunit alpha)
- inx-14 (Innexin-14)
- inx-22 (Innexin)
- kin-2 (cAMP-dependent protein kinase regulatory subunit)
- klp-7 (Kinesin-like protein)
- mel-26 (Protein maternal effect lethal 26;Protein roadkill)
- noca-1 (Non-centrosomal microtubule array protein 1)
- par-2 (RING-type domain-containing protein)
- par-3 (PDZ domain-containing protein;Partitioning defective protein 3)
- rab-11.1 (Ras-related protein rab-11.1)
- rack-1 (Small ribosomal subunit protein RACK1)
- spd-2 (Spindle-defective protein 2)
- tac-1 (Transforming acid coiled-coil-containing protein 1)
- tbb-2 (Tubulin beta-2 chain)
- unc-33 (Amidohydrolase-related domain-containing protein;Protein unc-33)
- vab-10 (Calponin-homology (CH) domain-containing protein;GAR domain-containing protein;Microtubule-actin cross-linking factor 1;Nesprin-1;Spectrin beta chain)
- wee-1.3 (Membrane-associated tyrosine- and threonine-specific cdc2-inhibitory kinase wee-1.3)
- Y47G6A.25 (uncharacterized protein)
- Y53F4B.40 (pseudo)
- zen-4 (Kinesin-like protein)
- zyg-8 (Serine/threonine-protein kinase zyg-8)
- zyg-9 (Zygote defective protein 9)

Gene set: microtubule organization biogenesis variant WBPhenotype:0001588
